Organism: Mus musculus
Source: Mouse Genome Informatics, Mammalian Phenotype annotations of single-gene genotypes
Further genes annotated only to more specific terms: 463

Genes whose perturbation gives this phenotype (12):
- Adamts7 (ADAM metallopeptidase with thrombospondin type 1 motif 7): Adamts7<tm1a(KOMP)Wtsi>/Adamts7<tm1a(KOMP)Wtsi> PMID:25712208
- Cd33 (CD33 molecule): Cd33<tm1Avrk>/Cd33<tm1Avrk> PMID:12773563
- cri (cribriform degeneration): cri/cri PMID:5031475
- Fbxw7 (F-box and WD-40 domain protein 7): Fbxw7<tm1Sje>/Fbxw7<tm1Sje> PMID:14766969
- Gimap5 (GTPase, IMAP family member 5): Gimap5<tm1Wlr>/Gimap5<tm1Wlr> PMID:18796632
- hem6: hem6/hem6
- Hmgn5 (high-mobility group nucleosome binding domain 5): Hmgn5<tm1.2Mbus>/Hmgn5<tm1.2Mbus> PMID:23620591; Hmgn5<tm1.2Mbus>/Y PMID:23620591
- Kit (Kit proto-oncogene receptor tyrosine kinase): Kit<W-sh>/Kit<W-sh> PMID:7117838; Kit<W-sh>/Kit<W-v> PMID:7117838
- Mir451a (microRNA 451a): Mir451a<tm1Eno>/Mir451a<+> PMID:20679397
- Slc4a1 (solute carrier family 4 (anion exchanger), member 1): Slc4a1<l11Jus51>/Slc4a1<l11Jus51> PMID:12955145
- Spi1 (Spi-1 proto-oncogene): Spi1<tm1.1Dgt>/Spi1<tm1.1Dgt> PMID:15146183
- Ttc7 (tetratricopeptide repeat domain 7): Ttc7<hea>/Ttc7<hea> PMID:6678340; Ttc7<hea>/Ttc7<hea> PMID:15155459

Phenotype: abnormal erythrocyte cell number
altered number of the cells that transport oxygen, red blood cells, per unit
Identifier: MP:0001586
Synonyms: abnormal definitive erythrocyte cell number; abnormal erythrocyte count; abnormal RBC count; abnormal red blood cell count; erythrocyte count abnormalities
Parent terms: is a abnormal erythrocyte morphology; is a abnormal myeloid cell number
Child terms with annotated genes: decreased erythrocyte cell number (353); increased erythrocyte cell number (130); abnormal fetal derived definitive erythrocyte cell number (9)
